Relations of Homo sapiens DST in curated interaction databases, through Pathway Commons

DST interacts with ABI1 (IntAct/BioGRID) [PMID 23414517]; ABI2 (DIP) [PMID 24357318]; ACTB (BioGRID) [PMID 26496610, 34079125]; ACTC1 (BioGRID) [PMID 30890647]; ACTR3 (BioGRID) [PMID 34079125]; ADD1 (BioGRID) [PMID 26496610]; AFDN (BioGRID) [PMID 34079125]; AFG3L2 (BioGRID) [PMID 33961781]; AGR2 (BioGRID) [PMID 30575818]; AKAP9 (IntAct) [PMID 26496610]; AKR1B1 (IntAct) [PMID 17353931]; AKR7L (BioGRID) [PMID 33961781]; ANKFY1 (BioGRID) [PMID 35831314]; ANKRD1 (IntAct/BioGRID) [PMID 23414517]; ANLN (IntAct/BioGRID) [PMID 26496610, 31586073]; APC (IntAct/BioGRID) [PMID 20936779]; APPL1 (IntAct/BioGRID) [PMID 23414517]; ARL13B (BioGRID) [PMID 35844135]; ATG9A (BioGRID) [PMID 34369648]; ATP1A2 (IntAct/BioGRID) [PMID 30021884]; ATP2A2 (DIP) [PMID 24357318]; BAP1 (BioGRID) [PMID 35446349]; BET1 (IntAct/BioGRID) [PMID 29568061]; BMI1 (IntAct/BioGRID) [PMID 33961781, 34316702]; BRAF (BioGRID) [PMID 12421765].
DST interacts with BRCA1 (IntAct/BioGRID) [PMID 34591612]; BRK1 (DIP) [PMID 24357318]; C11orf52 (BioGRID) [PMID 34079125]; C1QTNF9 (IntAct/BioGRID) [PMID 23414517]; CALM1 (BioGRID) [PMID 15840729]; CALM2 (BioGRID) [PMID 15840729]; CALM3 (BioGRID) [PMID 15840729]; CAPZA2 (BioGRID) [PMID 26496610]; CASTOR2 (BioGRID) [PMID 35831314]; CAV1 (BioGRID) [PMID 34079125]; CBFB (IntAct) [PMID 20195357]; CCDC8 (BioGRID) [PMID 24711643]; CDC5L (IntAct/BioGRID) [PMID 17043677, 31413325]; CDH1 (BioGRID) [PMID 25468996]; CDIPT (DIP) [PMID 24357318]; CDK2 (BioGRID) [PMID 25852190]; CDK5RAP2 (IntAct) [PMID 26496610]; CEACAM16 (BioGRID) [PMID 33961781]; CELSR3 (IntAct/BioGRID) [PMID 12421765]; CEP63 (IntAct/BioGRID) [PMID 17043677, 31413325, 35709258]; CFH (BioGRID) [PMID 34943047]; CFTR (IntAct) [PMID 29924966, 36012204]; CHRNA1 (BioGRID) [PMID 33961781]; CLASP1 (IntAct) [PMID 26496610]; CLASP2 (IntAct) [PMID 26496610].
DST interacts with CLIP1 (IntAct) [PMID 26496610]; CLIP4 (IntAct/BioGRID) [PMID 23414517]; COL17A1 (BioGRID) [PMID 10637308, 12482924]; COPS7B (IntAct/BioGRID) [PMID 28514442, 33961781]; COQ4 (BioGRID) [PMID 33961781]; CSAG2 (IntAct) [PMID 32761762]; CSAG3 (IntAct) [PMID 32761762]; CSTF3 (IntAct/BioGRID) [PMID 30021884]; CTBP1 (IntAct) [PMID 31041561]; CTNNB1 (BioGRID) [PMID 34079125]; CXADR (BioGRID) [PMID 34079125]; CYFIP1 (DIP) [PMID 24357318]; DBN1 (BioGRID) [PMID 26496610]; DCTN1 (BioGRID) [PMID 14581450]; DENND6A (BioGRID) [PMID 34079125]; DIRAS3 (BioGRID) [PMID 34079125]; DISC1 (IntAct/BioGRID) [PMID 17043677, 31413325]; DSCAM (IntAct) [PMID 35914814]; DSCR9 (IntAct) [PMID 35914814]; DTNBP1 (BioGRID) [PMID 17043677]; DYNLT1 (BioGRID) [PMID 26638075]; DYRK2 (IntAct) [PMID 32707033]; EBAG9 (BioGRID) [PMID 34079125]; ECPAS (BioGRID) [PMID 20682791]; ECT2 (BioGRID) [PMID 31586073].
DST interacts with EIF2S3 (BioGRID) [PMID 35831314]; EIF4ENIF1 (BioGRID) [PMID 34133714]; EPB41L4A (BioGRID) [PMID 34079125]; EPHA1 (IntAct/BioGRID) [PMID 35384245]; EPHA2 (IntAct/BioGRID) [PMID 35384245]; EPHA3 (IntAct/BioGRID) [PMID 35384245]; ERBB2 (IntAct/BioGRID) [PMID 31980649]; ERBIN (BioGRID) [PMID 11375975]; ESR1 (IntAct/BioGRID) [PMID 31527615]; ESR2 (BioGRID) [PMID 29509190]; EXOC1 (IntAct/BioGRID) [PMID 17043677, 31413325]; EZR (IntAct/BioGRID) [PMID 29568061]; FERMT2 (IntAct) [PMID 31413325]; FGD5 (BioGRID) [PMID 33762435]; FGFR2 (IntAct/BioGRID) [PMID 35384245]; FLII (IntAct) [PMID 26496610]; FLOT1 (BioGRID) [PMID 34079125]; FTCD (IntAct) [PMID 35914814]; G3BP1 (BioGRID) [PMID 26777405]; GAN (BioGRID) [PMID 26460568]; GAS2L1 (IntAct) [PMID 26496610]; GJA1 (BioGRID) [PMID 34079125]; GJD3 (BioGRID) [PMID 34079125]; GLRX3 (BioGRID) [PMID 35831314]; GOLGA1 (BioGRID) [PMID 34079125].
DST interacts with GRB2 (IntAct) [PMID 12577067]; GSK3A (BioGRID) [PMID 36779422]; GSK3B (IntAct/BioGRID) [PMID 29568061, 36779422]; H4C1 (BioGRID) [PMID 30804502]; H4C11 (BioGRID) [PMID 30804502]; H4C12 (BioGRID) [PMID 30804502]; H4C13 (BioGRID) [PMID 30804502]; H4C14 (BioGRID) [PMID 30804502]; H4C15 (BioGRID) [PMID 30804502]; H4C16 (BioGRID) [PMID 30804502]; H4C2 (BioGRID) [PMID 30804502]; H4C3 (BioGRID) [PMID 30804502]; H4C4 (BioGRID) [PMID 30804502]; H4C5 (BioGRID) [PMID 30804502]; H4C6 (BioGRID) [PMID 30804502]; H4C8 (BioGRID) [PMID 30804502]; H4C9 (BioGRID) [PMID 30804502]; HDAC1 (BioGRID) [PMID 34709266]; HUNK (IntAct) [PMID 35914814]; ID2 (BioGRID) [PMID 33961781]; INF2 (IntAct) [PMID 26496610]; IQGAP1 (BioGRID) [PMID 26496610]; ISL2 (BioGRID) [PMID 33961781]; ITGB4 (BioGRID) [PMID 10637308, 12482924, 14517317, 19403692]; ITSN1 (IntAct) [PMID 35914814].
DST interacts with ITSN2 (BioGRID) [PMID 22558309]; KCNE3 (BioGRID) [PMID 33961781]; KCNJ2 (IntAct) [PMID 32541000]; KCNK3 (IntAct) [PMID 36012204]; KDM1A (BioGRID) [PMID 34709266]; KIAA1549 (IntAct/BioGRID) [PMID 12421765]; KIAA2013 (IntAct) [PMID 26496610]; KIF18B (IntAct) [PMID 26496610]; KRAS (BioGRID) [PMID 34079125]; KRT17 (BioGRID) [PMID 29859926]; KRT18 (DIP) [PMID 24357318]; KRT19 (DIP) [PMID 24357318]; KRT8 (DIP) [PMID 24357318]; LAMP1 (IntAct/BioGRID) [PMID 29568061, 34079125]; LAMP2 (BioGRID) [PMID 34079125]; LAMTOR1 (BioGRID) [PMID 34079125]; LCK (BioGRID) [PMID 34079125]; LCP1 (DIP) [PMID 24357318]; LIMA1 (DIP/BioGRID) [PMID 24357318, 26496610]; LINC01554 (BioGRID) [PMID 30809309]; LMAN1 (BioGRID) [PMID 34079125]; LTK (IntAct/BioGRID) [PMID 35384245]; LYN (BioGRID) [PMID 34079125]; MAGEA1 (IntAct/BioGRID) [PMID 26186194, 28514442, 33961781]; MAPK6 (IntAct/BioGRID) [PMID 20936779].
DST interacts with MAPRE1 (IntAct/BioGRID) [PMID 19632184, 22696216, 26186194, 26496610, 28514442, 29162697 and 3 more]; MAPRE3 (BioGRID) [PMID 34079125]; MCM2 (BioGRID) [PMID 25963833]; MED4 (IntAct/BioGRID) [PMID 25281560]; MKI67 (IntAct/BioGRID) [PMID 26949251]; MMS19 (BioGRID) [PMID 22678362]; MOB1A (IntAct/BioGRID) [PMID 24255178, 37536630]; MOB1B (IntAct/BioGRID) [PMID 24255178]; MORC3 (IntAct) [PMID 35914814]; MRPL37 (IntAct) [PMID 26496610]; MTNR1B (IntAct/BioGRID) [PMID 26514267]; MYBPC2 (IntAct/BioGRID) [PMID 23414517]; MYC (BioGRID) [PMID 29467282, 35013218]; MYH9 (IntAct/BioGRID) [PMID 26496610]; MYO18A (DIP/BioGRID) [PMID 24357318, 26496610]; NAA40 (BioGRID) [PMID 33916271]; NBR1 (BioGRID) [PMID 33226137, 33545068]; NCKAP1 (DIP) [PMID 24357318]; NCKIPSD (BioGRID) [PMID 33961781]; NEK4 (IntAct/BioGRID) [PMID 25798074]; NEUROG3 (BioGRID) [PMID 33961781]; NFKB1 (IntAct) [PMID 20195357]; NFYC (IntAct/BioGRID) [PMID 20936779]; NHSL1 (DIP) [PMID 24357318]; NRIP1 (IntAct) [PMID 35914814].
DST interacts with NTRK1 (IntAct/BioGRID) [PMID 35384245]; NTRK2 (IntAct/BioGRID) [PMID 35384245]; NUP43 (BioGRID) [PMID 26912792]; NUPR1 (BioGRID) [PMID 32780723]; OBSL1 (BioGRID) [PMID 24711643]; OCLN (BioGRID) [PMID 34079125]; OPTN (IntAct/BioGRID) [PMID 23414517]; PACSIN1 (IntAct) [PMID 31413325]; PAK2 (IntAct/BioGRID) [PMID 20936779]; PARD3 (BioGRID) [PMID 34079125]; PCNT (IntAct) [PMID 35914814]; PDE4DIP (IntAct) [PMID 26496610]; PDGFRA (IntAct/BioGRID) [PMID 35384245]; PDGFRB (IntAct/BioGRID) [PMID 35384245]; PDXDC1 (BioGRID) [PMID 35831314]; PHF21A (BioGRID) [PMID 34709266]; PIK3C2A (DIP) [PMID 24357318]; PINK1 (BioGRID) [PMID 31300519]; PKHD1 (BioGRID) [PMID 34079125]; PLEKHA4 (BioGRID) [PMID 31091453]; POTEKP (BioGRID) [PMID 22939629]; PPP1CB (BioGRID) [PMID 26496610]; PRKAB2 (BioGRID) [PMID 19616115]; PRKACA (IntAct) [PMID 26496610]; PRKACB (IntAct) [PMID 26496610].
DST interacts with PRKAR2A (IntAct) [PMID 26496610]; PRKD2 (BIND/IntAct/BioGRID) [PMID 15231748]; PRMT5 (BioGRID) [PMID 22939629]; PTGER4 (IntAct/BioGRID) [PMID 28298427]; PTPN11 (IntAct) [PMID 35384245]; PUF60 (IntAct) [PMID 17353931]; RAB11A (BioGRID) [PMID 34079125]; RAB35 (BioGRID) [PMID 34079125]; RAB40B (BioGRID) [PMID 33999101]; RAB4A (BioGRID) [PMID 34079125]; RAB5A (BioGRID) [PMID 34079125]; RAB7A (BioGRID) [PMID 34432599]; RAB9A (IntAct/BioGRID) [PMID 29568061, 34079125]; RABGGTA (BioGRID) [PMID 35831314]; RAC1 (BioGRID) [PMID 31871319]; RAC2 (BioGRID) [PMID 31871319]; RAN (IntAct) [PMID 29748336]; RBM11 (IntAct) [PMID 35914814]; RCOR1 (BioGRID) [PMID 34709266]; RDX (BioGRID) [PMID 33961781]; RHBDF2 (BioGRID) [PMID 31177093]; RHOH (BioGRID) [PMID 31871319]; RHOQ (BioGRID) [PMID 31871319]; RHOT2 (BioGRID) [PMID 32877691]; RHOU (BioGRID) [PMID 31871319].
DST interacts with RHOV (BioGRID) [PMID 31871319]; RND1 (BioGRID) [PMID 31871319]; RND2 (BioGRID) [PMID 31871319]; RND3 (BioGRID) [PMID 31871319]; RNF123 (BioGRID) [PMID 29676528]; RNPS1 (IntAct) [PMID 17353931]; RPL6 (IntAct/BioGRID) [PMID 30021884]; RSL1D1 (IntAct/BioGRID) [PMID 30021884]; RSPH1 (IntAct) [PMID 35914814]; RYK (IntAct/BioGRID) [PMID 35384245]; S100A9 (IntAct) [PMID 28152021]; SCARB2 (IntAct/BioGRID) [PMID 30833792]; SFN (IntAct/BioGRID) [PMID 36931259]; SH3BP5 (IntAct/BioGRID) [PMID 17043677, 31413325]; SIRT7 (BioGRID) [PMID 22586326]; SMAD9 (BIND/IntAct/BioGRID) [PMID 15231748]; SNAP23 (IntAct) [PMID 26359495]; SNAPIN (IntAct/BioGRID) [PMID 23414517]; SNCA (BioGRID) [PMID 36634849]; SOCS6 (BioGRID) [PMID 28883622]; SPAG5 (IntAct) [PMID 26496610]; SPTBN1 (IntAct) [PMID 26496610]; SSB (IntAct/BioGRID) [PMID 30021884]; STK3 (IntAct/BioGRID) [PMID 23455922]; STX6 (BioGRID) [PMID 34079125].
DST interacts with STX7 (BioGRID) [PMID 34079125]; STXBP1 (IntAct) [PMID 31413325]; STYK1 (IntAct/BioGRID) [PMID 35384245]; SVIL (IntAct) [PMID 26496610]; SWSAP1 (IntAct) [PMID 31665741]; SYBU (IntAct) [PMID 26496610]; SYNE3 (BioGRID) [PMID 34079125]; TBC1D23 (BioGRID) [PMID 35831314]; TBK1 (BioGRID) [PMID 36736316]; TCTE1 (IntAct) [PMID 26638075]; TERF1 (BioGRID) [PMID 20811636]; TERF2 (BioGRID) [PMID 20811636]; TESC (IntAct) [PMID 31413325]; TGOLN2 (IntAct/BioGRID) [PMID 29568061]; TIMM50 (DIP) [PMID 24357318]; TMEM17 (IntAct/BioGRID) [PMID 26638075]; TMOD1 (IntAct) [PMID 26496610]; TNIK (IntAct/BioGRID) [PMID 17043677, 31413325]; TOMM20 (IntAct/BioGRID) [PMID 29568061]; TOMM22 (IntAct/BioGRID) [PMID 29568061]; TOP3B (BioGRID) [PMID 35748872]; TPM1 (IntAct) [PMID 26496610]; TPM4 (IntAct) [PMID 26496610]; TRAF3IP1 (IntAct/BioGRID) [PMID 17043677, 31413325]; TRIM25 (BioGRID) [PMID 29117863].
DST interacts with TRIM67 (BioGRID) [PMID 36215168]; TTC3 (IntAct) [PMID 35914814]; TULP3 (IntAct/BioGRID) [PMID 23414517]; TXLNA (BioGRID) [PMID 33961781]; UBA5 (BioGRID) [PMID 35831314]; UBQLN1 (BioGRID) [PMID 33277362]; UBXN6 (BioGRID) [PMID 22337587]; UGGT1 (BioGRID) [PMID 35831314]; UNK (BioGRID) [PMID 25737280]; USP7 (BioGRID) [PMID 36243803]; VCL (BioGRID) [PMID 34079125]; VIRMA (BioGRID) [PMID 29507755]; VMP1 (IntAct/BioGRID) [PMID 30833792]; VSX1 (IntAct/BioGRID) [PMID 35140242]; WASF1 (DIP) [PMID 24357318]; WASF2 (DIP) [PMID 24357318]; WASF3 (DIP) [PMID 24357318]; YWHAB (IntAct/BioGRID) [PMID 36931259]; YWHAE (IntAct/BioGRID) [PMID 36931259]; YWHAG (IntAct/BioGRID) [PMID 36931259]; YWHAH (IntAct/BioGRID) [PMID 36931259]; YWHAQ (IntAct/BioGRID) [PMID 36931259]; YWHAZ (IntAct/BioGRID) [PMID 36931259]; ZBTB18 (IntAct) [PMID 35800763]; ZDHHC5 (IntAct) [PMID 31402609].
DST interacts with ZFPL1 (BioGRID) [PMID 34079125]; ZNF585A (BioGRID) [PMID 26496610]; ZRANB1 (BioGRID) [PMID 33853758, 35944360].